# trehalose degradation

Organism: Homo sapiens
Source: HumanCyc, ConsensusPathDB

Genes (4):
- GALM (galactose mutarotase)
- GCK (glucokinase)
- HKDC1 (hexokinase domain containing 1)
- TREH (trehalase)
